Organism: Mus musculus
Source: MSigDB 2026.2.Mm, GO biological process

Members (56):
Ace, Actn2, Adora2b, Agt, Agtr1a, Agtr1b, Agtr2, Agtrap, Ahcyl1, Ang2, Camk2a, Capn1, Car2, Cav1, Cdc6, Col3a1, Comt, Cyba, Cybb, Ddr2, Fam114a1, Fam3a, Hsf1, Inhba, Iqgap1,
Josd2, Kdm6a, Kl, Lrrc25, Map3k7, Mas1, Mrgprh, Nfe2l2, Nfkb1, Nono, Nppa, Nr3c2, Ppp3ca, Prkca, Prkcb, Prkcd, Prkcg, Prkd1, Ptpn1, Rac1, Rap1gds1, Rbfox2, Rela, Ren1, Rock1,
Rock2, Sirt6, Slc26a6, Slc30a10, Smad3, Src

Set: GOBP_RESPONSE_TO_ANGIOTENSIN
response to angiotensin
Exact source: GO:1990776
